# developmental and epileptic encephalopathy 72

Organism: Homo sapiens
Source: Rat Genome Database disease ontology annotations
Evidence codes: IAGP association of genotype and phenotype

A developmental and epileptic encephalopathy characterized by onset around 5 months of age of infantile spasms, hypsarrhythmia on EEG, and severely delayed psychomotor development with impaired or absent walking and language skills that has material basis in heterozygous mutation in the NEUROD2 gene on chromosome 17q12.

Genes annotated directly (1):
- NEUROD2 (neuronal differentiation 2): IAGP from ClinVar; IAGP from OMIM; IAGP from ClinVar PMID:18274675; 1 more

Identifier: DOID:0112208
Synonyms: DEE72; early infantile epileptic encephalopathy 72; EIEE72; NEUROD2-RELATED CONDITION
Parent terms: is a early infantile epileptic encephalopathy; is a autosomal dominant disease; is a developmental and epileptic encephalopathy
